# PD134559

Organism: Homo sapiens
Source: Probes & Drugs

Targets (9):
- CYP1A2 (cytochrome P450 family 1 subfamily A member 2): biochemical pActivity 4.47
- CYP2C19 (cytochrome P450 family 2 subfamily C member 19): biochemical pActivity 4.84
- CYP2C9 (cytochrome P450 family 2 subfamily C member 9): biochemical pActivity 5.28
- CYP2D6 (cytochrome P450 family 2 subfamily D member 6 (gene/pseudogene)): biochemical pActivity 4.64
- CYP3A4 (cytochrome P450 family 3 subfamily A member 4): biochemical pActivity 4.59
- CYP3A43 (cytochrome P450 family 3 subfamily A member 43): biochemical pActivity 4.59
- CYP3A5 (cytochrome P450 family 3 subfamily A member 5): biochemical pActivity 4.59
- CYP3A7 (cytochrome P450 family 3 subfamily A member 7): biochemical pActivity 4.59
- HSP90AA1 (heat shock protein 90 alpha family class A member 1): biochemical pActivity 8.28
